Organism: Xenopus tropicalis
Source: Gene Ontology annotations
Aspect: molecular function
Evidence codes: IEA electronic annotation; ISS sequence or structural similarity

Genes annotated directly (2):
- cyp26b1 (cytochrome P450 family 26 subfamily B member 1): enables, ISS
- cyp26a1 (cytochrome P450 family 26 subfamily A member 1): enables, IEA

GO term: retinoic acid 4-hydroxylase activity
Catalysis of the conversion of retinoic acid to 4-hydroxy-retinoic acid.
Identifier: GO:0008401
Parent terms: is a monooxygenase activity; is a oxidoreductase activity, acting on paired donors, with incorporation or reduction of molecular oxygen
